Transcription factor: ELF3 (E74 like ETS transcription factor 3)
Species: Homo sapiens
Database: ChEA3 tissue library, pancreas
Content: genes co-expressed with the factor in samples of this tissue

Co-expressed genes (300):
LLGL2, CNKSR1, FUT6, CDK18, BICDL2, ELMO3, GSDMB, TMC5, ABCC3, TMEM63A, CAPN8, PPP1R16A, SACK1E, SGSM3, ARRDC1, RIPK3, MUC1, PNPLA2, OSBPL7, RASSF7, TJP3, FCSK, ESRP2, D2HGDH, ERN2,
BCL3, HSH2D, CDK10, RASAL1, SPPL2B, SAP25, MROH1, DNM2, LIME1, RAB40C, HID1, ZSWIM4, MYO15B, ARHGEF16, HDHD3, PRSS22, CAPN5, RECQL5, SRC, RAPGEFL1, CBLC, IQCE, VPS9D1, KIFC2, CRACR2B,
PLXNB1, CDK5RAP3, SPIRE2, EPS8L3, AGAP9, FUT3, TMC4, LGALS9, SLC27A1, TMPRSS3, STXBP2, SLC12A9, SH2D3A, DENND6B, TRADD, PHYKPL, FAAH, ENTPD2, TNFRSF14, CLASRP, STAP2, NOXA1, TRPM4, HIP1R, STAT6,
CCDC57, MIGA2, MICALL2, ASL, PILRB, EFNA1, UBA7, SLC8B1, ARHGEF1, FHIP2B, MTMR11, AP1G2, PGGHG, DOCK6, CTDSP1, WDR90, RHPN1, ZNF276, WASH2P, PNPLA7, GDPD3, PRKD2, NBEAL2, TMEM259, SLC44A4,
VILL, RP11-514P8.6, ATG4B, LPCAT4, SLC67A1, WASH6P, POU5F1, TCIRG1, ACSS1, ZC3H12A, ZMIZ2, ARFGAP1, UBALD1, MAPK8IP3, DGKQ, RP11-274B21.3, ANKS3, MYH14, TRAF4, EPS8L2, SH3GLB2, ARHGAP27, COG7, TSC2, IRF3,
FAM193B, CLUHP3, MZF1, LCAT, KMT5C, FUT2, TTLL3, CLK2, BCL2L15, AC093838.4, TMEM184A, ECHDC2, SLC49A3, PLA2G6, IDUA, SH2B1, INTS11, PLEKHM1P1, ACBD4, WDR13, NR1I2, CAPN10, RABEP2, RHOT2, PNKD,
TMPRSS4, PSD4, FHIP1B, WASH7P, RHBDF2, MRI1, SHROOM1, VPS28, CICP14, MAU2, NPIPB3, PRKCD, TMPRSS2, ZBTB7A, ZNF513, LMNTD2, CENPT, PFKL, AGAP5, NEIL1, TEPSIN, ENGASE, SPSB3, LRCH4, RP13-104F24.3,
GSDMD, ULK3, CAPN15, TMEM198B, EXD3, ATG16L2, CC2D1A, KCNE3, SYMPK, RDH13, GLI4, LLNLF-173C4.1, PPP1R12C, TECPR1, CCDC24, HGS, MIB2, MLLT6, SPACA4, TRIM31, MVP, PACS2, COQ8B, PLEKHA6, CPSF1,
PTK6, IL4R, DRC4, MTATP6P1, RNPEPL1, FHOD1, ANO8, YJU2B, ARHGEF38, FBXL8, ACHE, CALCOCO1, ZMYND15, MST1R, MAN2C1, LENG8, HDAC10, FER1L4, AGAP6, PNKP, MYRF, IL17RC, MYO7B, MLPH, BCL2L14,
MGRN1, ZNF444, ADCK5, MARK2, TBC1D17, VWA2, MROH3P, MST1P2, ZFTRAF1, BBS1, PALM3, DGAT1, CYP3A5, GPT, HECTD3, SLC25A29, PTPRH, CYP2C9, TRAPPC14, RRN3P3, SPDYE10, GGA1, SIRT7, AMN, SH3GL1P3,
ACE, ZNF692, PICK1, IKBKB, GRAMD1A, SLC17A9, MED25, ANKRD36C, PLK3, NPDC1, DUS1L, GDPD5, GRK2, SLX1A, TMC6, SSH3, FASTK, C1orf159, HEXD, PML, CHKB, SIGIRR, NFKB2, PROSER3, RTEL1-TNFRSF6B,
TRIM56, TSHZ2, FAM156B, SHFL, PDLIM7, AGAP4, NEK8, SULT1A3, ZBTB48, KMT2B, AC009237.8, UPK3BL1, CPT1B, HSD11B2, ZBTB12BP, INAVA, TAF1C, ANKRD13D, ENTPD6, HLA-F, LPAR2, PCSK7, NPIPB5, KLF17P1, CARD10
